Organism: Mus musculus
Source: Gene Ontology annotations (part 2 of 2)
Aspect: cellular component
Further genes annotated only to more specific terms: 347
Evidence codes: EXP inferred from experiment; IBA biological aspect of ancestor; IDA direct assay; IEA electronic annotation; IMP mutant phenotype; IPI physical interaction; ISA sequence alignment; ISO sequence orthology; ISS sequence or structural similarity; TAS traceable author statement

Genes annotated directly, continued:
- Rab34: located in, EXP PMID:12475955; IDA (part of macrophage) PMID:23197834; EXP PMID:33989524; IEA; 1 more
- Rab39b (RAB39B, member RAS oncogene family): located in, IDA PMID:20159109; IEA; ISO
- Rab3b: located in, EXP PMID:18396146; IEA
- Rab40b: colocalizes with, ISO
- Rab40c: colocalizes with, IEA; ISO
- Rab43 (RAB43, member RAS oncogene family): is active in, IBA; ISO | located in, ISS; IEA; ISO
- Rab6a: is active in, IBA | located in, IDA PMID:11042173; IDA PMID:31218450; ISS; ISO; 2 more
- Rab7: located in, IDA PMID:11042173
- Rab8a: colocalizes with, IEA | is active in, IBA | located in, ISS; IEA; ISO
- Rabac1: is active in, IBA | located in, IDA PMID:10964695; ISS; IEA; ISO
- Rabgap1l: located in, IEA; ISO PMID:16923123
- Raf1: located in, IEA; ISO PMID:17724343
- Rapsn: located in, IDA PMID:12388596
- Rasgrp1: located in, ISO | part of, IEA
- Rasip1: located in, ISO PMID:15031288
- Rbx1: is active in, IEA; ISO
- Rgs20: located in, TAS PMID:11342430
- Rhbdd2: located in, IDA PMID:23386608; IEA; ISO
- Rho: located in, IEA; ISO PMID:11773008
- Rnf128: is active in, IBA | located in, IDA PMID:12705856
- Rp2: located in, IDA (part of camera-type eye photoreceptor cell; part of retina) PMID:20106869
- Rpgr: is active in, IBA | located in, EXP PMID:15772089; EXP PMID:16043481; EXP PMID:20007830; IDA PMID:9677393; 2 more
- Rusc1: located in, IDA PMID:22404429; IEA
- Rxylt1: is active in, IBA | located in, ISS; IEA; ISO | part of, IDA PMID:25279699
- Sar1a: located in, IDA PMID:20086016
- Scrg1: is active in, IBA | located in, IDA PMID:14622145
- Scyl3: located in, IDA PMID:29437892; IEA; ISO
- Sec14l1: colocalizes with, ISS; IEA; ISO | located in, IEA
- Selenom (selenoprotein M): located in, IDA PMID:11839807; IEA
- Serinc3: located in, IDA PMID:12486168
- Serinc5: located in, IDA PMID:16405874
- Sgce: located in, IDA PMID:17200151; IEA
- Sgms2: located in, IEA; ISO; ISO PMID:14685263
- Slc1a6: located in, IDA PMID:20231455
- Slc30a5: is active in, IBA | located in, ISS; IEA; ISO; ISO PMID:10330022
- Slc30a7: is active in, IBA | located in, IDA PMID:12446736; IDA PMID:17720550; IEA; ISO
- Slc35a4 (solute carrier family 35, member A4): located in, ISS; ISO; IEA
- Slc35b4 (solute carrier family 35, member B4): is active in, ISO PMID:29867058 | located in, IEA
- Slc35d2: is active in, ISO PMID:15607426 | located in, ISO
- Slc35d3: is active in, ISO PMID:22611153
- Slc39a11 (solute carrier family 39 (metal ion transporter), member 11): is active in, IBA | located in, IDA PMID:21702047; IEA
- Slc39a13: located in, IDA PMID:18985159; IEA; ISO
- Slc9a8 (solute carrier family 9 (sodium/hydrogen exchanger), member 8): located in, IDA PMID:15522866; IEA
- Smn1: located in, IDA (part of primary neuron (sensu Teleostei)) PMID:21300694
- Smo: colocalizes with, IEA; ISO | is active in, IDA PMID:35353806 | located in, IDA PMID:35353806
- Smpd3: located in, IDA PMID:10823942
- Smpd4: located in, ISO; ISS PMID:16517606
- Spag17: located in, IDA PMID:29690537; IEA
- Spata16 (spermatogenesis associated 16): is active in, IBA | located in, EXP PMID:16372119; IEA; ISO; ISO PMID:12529416
- Spef2: located in, IDA (part of spermatocyte; part of testis) PMID:19889948; IDA (part of spermatid; part of testis) PMID:19889948; IEA
- Spire1: located in, IDA PMID:11747823
- Stc2: located in, IDA PMID:15485913
- Sting1: is active in, IDA PMID:36921576; IPI with Armh3 PMID:36921576 | located in, IDA (part of fibroblast) PMID:19926846; IDA PMID:28930687; IEA
- Stk16: is active in, IBA | located in, IDA PMID:16310770
- Stk25: colocalizes with, IEA; ISO | is active in, IBA | located in, IEA
- Stx16: located in, IDA PMID:18321981; IEA; ISO
- Stx6: located in, IDA PMID:14622145; IDA PMID:15800058; IDA PMID:22783020; IDA (part of neuron) PMID:23485813; 2 more
- Sun5: located in, EXP PMID:25775128; IEA
- Syap1 (synapse associated protein 1): is active in, IBA | located in, IDA PMID:27344443; IEA; ISO
- Syndig1l: located in, IDA PMID:16359841; IEA
- Syt1: located in, IDA PMID:14622145
- Syt4: located in, IDA (part of layer of neocortex; part of neuronal cell body) PMID:12135783; IDA (part of hippocampal neuron) PMID:19448629; ISO; IEA
- Tcp1: located in, IDA (part of spermatid; part of germ cell of testis) PMID:2655925
- Tenm1: located in, ISS
- Tgds (TDP-glucose 4,6-dehydratase): is active in, ISS; IEA; ISO | located in, ISS; IEA
- Tgoln1: located in, IDA PMID:16204232; IEA; ISO
- Tgoln2: located in, IEA; ISO; ISO PMID:22797923; ISO PMID:27435297
- Tgtp1 (T cell specific GTPase 1): located in, EXP PMID:19285957; IEA
- Tgtp2: located in, EXP PMID:19285957; IEA
- Timm50: is active in, IEA; ISO
- Tlcd3b: located in, IDA PMID:23275342
- Tmbim1: is active in, IBA | located in, ISS; ISO
- Tmed2: is active in, IDA PMID:35353806; IBA | located in, IDA PMID:35353806; ISS; IEA; ISO
- Tmem87a: is active in, IBA | located in, ISO; ISS
- Tmem98: is active in, ISS PMID:31961879
- Tmf1: is active in, IBA | located in, IDA (part of spermatid) PMID:20691678; IDA (part of Leydig cell) PMID:23000399; IEA; ISO
- Tpte: located in, ISA PMID:11810268
- Trim3: is active in, IEA; ISO | located in, IEA
- Txndc8: is active in, IBA | located in, IDA (part of spermatocyte; part of spermatid) PMID:15181017; IEA; ISO
- Ubxn2a: located in, IDA PMID:26265139; IEA; ISO
- Unc50: located in, IDA PMID:16359841
- Usp32: is active in, ISS; IBA; ISO | located in, ISO
- Uxs1: is active in, IEA; ISO; ISO PMID:11877387
- Vamp4: located in, IDA PMID:18321981; IEA; ISO
- Vamp7: is active in, IBA | located in, IDA PMID:18321981; IEA
- Vipas39: located in, IEA; ISO PMID:27435297
- Vps13a: located in, IDA PMID:22366033; IEA
- Vps33b: located in, IEA; ISO PMID:27435297
- Vti1b (vesicle transport through interaction with t-SNAREs 1B): is active in, IBA | located in, IDA PMID:11784862; ISO
- Wls: located in, IDA PMID:19841259; IEA; ISO
- Xylt1: is active in, IDA PMID:24161523; ISO PMID:16569644
- Xylt2: is active in, ISO PMID:16569644 | located in, IEA
- Yif1b (Yip1 interacting factor homolog B (S. cerevisiae)): located in, IDA PMID:26077767; ISO; IEA
- Zdhhc12: is active in, IBA | located in, IDA PMID:25025157; IEA; ISO
- Zdhhc13: located in, IDA PMID:25253725
- Zdhhc15: is active in, IBA | located in, IDA PMID:18596047; IEA; ISO
- Zdhhc17 (zinc finger, DHHC domain containing 17): located in, IDA PMID:18596047; IDA PMID:25253725; IEA; ISO
- Zdhhc18: is active in, ISS; IBA; ISO | located in, IEA; ISO
- Zdhhc3 (zinc finger, DHHC domain containing 3): is active in, IBA; ISO; ISO (part of eye photoreceptor cell; part of retina) PMID:27613864 | located in, IDA PMID:12163046; IDA PMID:18596047; ISO; IEA
- Zdhhc4 (zinc finger, DHHC domain containing 4): is active in, IBA; ISO | located in, IEA; ISO
- Zdhhc5: located in, IDA PMID:41182177; IEA
- Zdhhc7 (zinc finger, DHHC domain containing 7): is active in, IBA; ISO | located in, IDA PMID:18596047; ISS; IEA; ISO
- Zfyve1: located in, IDA PMID:25876663; IEA; ISO

Genes annotated directly: located in, ISO (265):
Fasn, Nfe2l2, Arfgap3, Serpina1d, Sntb2, Cfap410, Tmem167b, Laptm4a, Fut7, Naa11, Cep162, Nmt2, Treml1, Inpp5b, Pnkd, Pisd, Barx2, Cog7, Chst5, Emc8, Cts8, Pmf1, Scly, Elf3, Igfbp1,
Ehf, Sprr3, Dennd4c, Klf5, Tnfrsf10b, Lyz3, Tsc2, Chrm2, Mplkip, Cxcl14, Tnrc6a, Msh6, Slpi, Amfr, Serpina1e, Itfg2, Trrap, Sla2, Nbn, Dnm1, Bcl6, Slc22a13, Fem1al, Fem1a, Sipa1l3,
Lyz1, H2-Q7, H2-M2, Dnaaf6, Lrrc4, Rmdn2, Notch2, Inppl1, Acbd3, Tas1r3, Ermap, Cttn, Tmem214, H2-L, Mdga1, Alx1, Mpig6b, Igtp, Pcgf5, Vcam1, Gapt, Cdk13, Ctsj, Fgfr4, Glb1,
Rabep2, Tmc6, Golga3, Cd40lg, Slc35a2, H2-Q8, Uchl3, Dapk2, Fam161a, Mlana, Nod2, Klk11, Cd44, Unc45a, Sdcbp2, Hpd, Pdxdc1, Esco2, H2-M10.2, Dop1a, Mphosph9, Arhgap32, Fyco1, Trim68, Vps37c,
Mid1, Tmc8, Pwp1, Ppp2r5c, Ctla4, Ppp2r3c, Lamtor1, Elane, Atp6v0a1, Dnm2, Irgm1, H2-D1, Atp11a, Pofut3, Pdgfrb, Ctnna1, Ubac1, Csde1, Rad23a, Gimap7, Fgfr3, Nubp1, Atp8b2, Abcc4, Atf3,
Pllp, Serpina1a, Lyz2, Siglech, Cd33, Chek2, Dnm3, Tacc3, Ddx31, G2e3, Lat, Pex5, Clint1, Ppp1r15a, Tgm4, Cntrl, Ei24, Drd4, Atr, Vapb, Pphln1, Kcns3, Cerkl, H2-T23, Commd9,
Nras, Tbc1d31, Rit2, Polq, Akt3, Usf1, Evi2a, Atp1a1, Pnrc2, Asic1, Tdrd3, Gbp7, Ipo5, Ctsl, Serpina1b, Atxn2, H2-Q6, Taf11, Slc5a1, Myrf, Smad6, Rab22a, Uchl4, Apc, Plscr2,
H2-K1, H2-M10.4, Tom1, Cd2, H2-M10.1, Marf1, Jam3, Ago2, Sema6d, Clcc1, Atat1, H2-Q1, Pdyn, Cdk20, Cdh15, Cd3e, Spry1, Ier3ip1, Ifitm1, Sde2, Cst3, Mamld1, Slc35a1, Ddx54, Mta1,
Prkaa2, Wdfy1, Mcoln1, Cabp1, Plscr1l1, Mif4gd, Golm2, Garin4, Cux1, Cacfd1, Dpp7, Ajuba, Kel, Phf7, Cog3, Sncg, Parp10, Has1, S100a1, Rassf2, Neo1, Ash1l, Naa25, Ccn2, Glyctk,
Pthlh, Dclre1c, H2-Q4, Ahsg, Alkbh5, Mettl3, Cand1, Alb, Paqr8, Serpina1c, Gnai1, Rab11fip4, Ctsm, Dync2li1, H2-M3, Galt, H2-Q2, Clta, Six5, H2-Q10, Axin1, Ireb2, Rps12, Syne1, Cep128,
Fmnl3, Dach1, Gbp3, Strn3, Man1c1, Dock4, Hdac3, Tent4a, Hdac5, Nsf, Txnl4a, Cep85, Dnaaf2, Pidd1, Pramel13

Genes annotated directly: is active in, IBA | located in, ISS; IEA; ISO (25):
- Akr7a5 (aldo-keto reductase family 7, member A5)
- Arl1 (ADP-ribosylation factor-like 1)
- B4gat1 (beta-1,4-glucuronyltransferase 1)
- Cln3 (CLN3 lysosomal/endosomal transmembrane protein, battenin)
- Dym (dymeclin)
- Extl3 (exostosin-like glycosyltransferase 3)
- Gnptab (N-acetylglucosamine-1-phosphate transferase, alpha and beta subunits)
- Gper1 (G protein-coupled estrogen receptor 1)
- Hepacam2 (HEPACAM family member 2)
- Lysmd3 (LysM, putative peptidoglycan-binding, domain containing 3)
- Lztr1 (leucine-zipper-like transcriptional regulator, 1)
- Optn (optineurin)
- Parm1 (prostate androgen-regulated mucin-like protein 1)
- Pde4dip (phosphodiesterase 4D interacting protein (myomegalin))
- Pxylp1 (2-phosphoxylose phosphatase 1)
- Sorl1 (sortilin-related receptor, LDLR class A repeats-containing)
- Sort1 (sortilin 1)
- Stk26 (serine/threonine kinase 26)
- Tango2
- Tmed3 (transmembrane p24 trafficking protein 3)
- Tmem165 (transmembrane protein 165)
- Zdhhc1 (zinc finger, DHHC domain containing 1)
- Zdhhc2 (zinc finger, DHHC domain containing 2)
- Zdhhc21 (zinc finger, DHHC domain containing 21)
- Zdhhc9 (zinc finger, DHHC domain containing 9)

Genes annotated directly: located in, IEA (156):
Ap1g2, Ap1m1, Ap1m2, Ap1s3, Ap3b2, Ap3d1, Ap3m1, Ap3m2, Ap3s1, Ap3s2, Ap4b1, Ap4e1, Ap4m1, Ap4s1, Apoa5, Aqp2, Atp11b, Atp2c2, Atp9a, Atp9b, Azin2, B4galnt2, Baiap3, Becn1, Bet1,
Bmp1, Cabp7, Caln1, Capn8, Cbln3, Ccdc88b, Cerk, Chac1, Cimap3, Clec18a, Clvs1, Clvs2, Cnst, Coq6, Cpd, Cptp, Cracr2a, Ddhd2, Dipk2a, Eipr1, Elapor1, Ergic3, Esr1, Exoc3, Fam91a1,
Fat2, Fer1l6, Fes, Fez1, Fgd5, Fgfr2, Fibin, Fzd8, Gdi1, Gfra1, Gkn2, Gsap, Hck, Hook2, Hs3st4, Jakmip3, Kdelr2, Kdelr3, Kif20a, Lgr5, Llgl1, M6pr, Map6d1, Mcfd2, Mmp24,
Msln, Mtus1, Nagpa, Ncoa7, Nsg1, Otof, Oxr1, Pacs1, Parp12, Pcsk1n, Pcsk6, Pcsk7, Pheta1, Pheta2, Phtf1, Pi4k2a, Pik3c2a, Pla2g5, Pld4, Plk3, Prkd2, Ptgfrn, Rab11fip3, Rab14, Rab21,
Rab30, Rab32, Rab38, Rab3gap1, Relch, Retreg1, Rnf122, Rnf183, Scamp1, Scamp5, Scyl2, Sdf4, Sec22b, Sgsm1, Sh3rf1, Slc11a2, Slc24a5, Slc39a7, Slc39a9, Slc9a7, Snx1, Snx32, Snx9, Sod3, St3gal1,
Stmn2, Stmn4, Sulf1, Sulf2, Syn1, Synrg, Syt11, Tepsin, Ticam2, Tmem230, Tmem45b, Tmem79, Trappc1, Trappc10, Trappc2l, Trappc3, Trappc3l, Trappc5, Trappc6a, Trappc6b, Trip10, Tvp23a, Ucma, Usp6nl, Vamp5,
Vps13b, Vps41, Wdr11, Whamm, Yipf6, Yipf7

Genes annotated directly: located in, ISO; IEA (10):
Aco1, Agtr1a, Cabp2, Cog5, Cpe, Golph3l, Htt, Slc2a13, Sost, Vps45

Genes annotated directly: located in, ISS; ISO (11):
Asah2 Atl1 Atp1a3 B4galnt1 Cntnap2 Dnmbp Gla Plscr1 Psen2 Ptprn Tlr2

Genes annotated directly: located in, ISS; IEA; ISO (108):
Arfip1 Birc7 Slc16a13 Gprasp3 Pde9a Picalm Vps51 Adam10 Sacm1l Wwox Srgn Calu Cspg5 Napepld Nedd9 Lman2l Sppl3 Ccdc88a Fam177a Litaf P3h2 St8sia2 Fam174b Apbb2 Hhat
Gpr143 Cert1 Tnks Ttc3 Pcsk9 Cdk5rap2 Golga5 Rnf115 Slc26a11 Tm9sf2 Camkmt Creb3 Rab20 Uba5 Rabl3 Rtn3 Tlr6 Adcy3 Arfip2 Prrc1 Ripor1 Kbtbd8 Clic5 Psenen Adrb2
Vegfa Atp8a1 Asap1 Shh Myo6 Ppt1 Mpl Mapk15 Aph1a Ncs1 Angel1 Abcb6 Chrna3 Dnm1l Pals1 Gnaq Rasef Nlrp5 Gabarapl1 Necab3 Lgi1 Has2 Nedd4l Bace1 Rap2a
Agbl4 Ldlr Slc30a10 Bace2 Cln5 Tpp1 Trim7 Myo18a Rab7b Cpq Prmt5 Proc Plpp3 Rhobtb3 Lrpap1 Tm9sf4 Mydgf Rsad2 Sfta2 Dennd4b Apc2 Tmem209 Arl3 Cd14 Trpm4
Pofut2 Ptgds Tlr1 Prcd Macf1 Scyl1 Atp8b1 Arap1

Genes annotated directly: is active in, IBA | located in, IEA (7):
B4galnt4 Cdc50a Rab11a Rab18 Tmed5 Yipf2 Zdhhc23

Genes annotated directly: located in, IEA; ISO (182):
Gdnf, Usp33, Nucb1, Bok, Dnaaf6rt, Nos3, Klhl20, Stx5a, Slc35g2, Kdr, Spint2, Arfgef1, Mtor, Ache, Atp7b, Sart1, St8sia4, Prkcd, Manea, Nsg2, Ap1b1, Gpsm1, Lactb2, Qsox2, Igf2r,
Agtrap, Clspn, Arfgap2, Fndc3a, Acsl3, Npy, Cope, Fam114a1, Tmem115, Atf6, Rab31, Csnk1d, Vgf, Plekha8, Masp2, Ap1s1, Gcnt4, Slc35h1, Spp1, Atg9a, Clasp1, Jakmip2, Il17rd, Bet1l, Yes1,
Bst2, Lman2, Uso1, Rfk, Wipi1, Dkk2, Arfgef2, Slc35b2, Dbi, Obsl1, Ccnb2, Ddi2, Rnf24, Stmn3, Cep57, Rnf125, Ap1ar, Tmbim4, Man1a, Fam241a, Dlg1, Nucb2, Cyb5r2, Arfgap1, Yipf4,
Fcmr, Enpp7, Hook3, Efhd1, Mon2, Gga2, Capn2, Birc6, Copg1, Tjap1, Scoc, Ergic2, Cog8, Lax1, Gdf15, Unc13b, Tbc1d14, Dhx58, Apba2, Tvp23b, Slc10a7, Nedd4, Mink1, Nudt18, Tbc1d23,
Surf4, Dync2h1, Dusp26, Slc50a1, Ccdc91, Tsnax, Lyn, B2m, Dram2, Rer1, Mppe1, Apoh, Ift74, Opalin, Yif1a, Aftph, Pskh1, Atp8b4, Chst2, Osbp, Ccni, Abcg1, Slc6a4, Vps53, Arhgef2,
Mboat4, Stx12, S100a3, Gga3, Scamp2, Gcc2, Cant1, Mgat2, Gigyf2, Kcnip3, Lmtk2, Gga1, Acer2, Vps54, Tmem43, Trappc11, Creb3l4, Abca7, Pkmyt1, Sgsm3, Marchf1, Ca4, Snx17, Hid1, Slc35e1,
Fgfrl1, Lrba, Slc35c1, Hfm1, Pmel, Ltbr, Dpy30, Tmem130, Ccar1, Leprot, Apba1, Has3, Yipf5, Gak, Bsdc1, Ap1s2, St8sia3, Slc38a10, Man1a2, Avpr1b, Fam3c, Apoe, Pof1b, Egfr, Dse,
Arf5, Furin, Ndrg2, Vps52, Cdh1, Sec16a, Mapkap1

Genes annotated directly: is active in, IBA (72):
B4galt6, Cdc50b, Cdc50c, Cdipt, Cept1, Entpd4, Entpd7, Extl1, Fut2b, Galnt10, Galnt12, Galnt13, Galnt14, Galnt15, Galnt16, Galnt17, Galnt18, Galnt5, Galnt7, Galnt9, Galntl5, Gbgt1, Ggta1, Glt6d1, Glt6d2,
Glt8d1, Glt8d2, Gltd3, Heatr5a, Ift27, Inpp5e, Itm2a, Large2, Mansc1, Mbtps1, Mgat1, Ms4a4d, Ndst3, Ndst4, Plod1, Plod2, Rab11b, Rab19, Rab25, Rab26, Rab33a, Rab37, Rnf133, Rnf148, Rnf149,
Selenoh, Selenoi, Selenok, Sorcs1, St6gal1, St6gal2, Stk24, Tbc1d1, Tbc1d22a, Tbc1d4, Tmed11, Tmed4, Tmed6, Tmem87b, Tpst2, Zdhhc11, Zdhhc14, Zdhhc16, Zdhhc19, Zdhhc20, Zdhhc24, Zdhhc6

Genes annotated directly: is active in, IBA | located in, IEA; ISO (45):
1810055G02Rik, Arfrp1, AU040320, B4galnt3, B4galt2, B4galt4, Ccdc170, Cog1, Entpd6, Galnt11, Galnt6, Gask1b, Gcc1, Gosr2, Gpr107, Heatr5b, Itm2b, Itm2c, Malrd1, Osbpl11, Osbpl9, Plekha3, Prkn, Psmg1, Rab1b,
Rab33b, Rab6b, Rnf144a, Slc29a3, Slc30a1, Slc30a6, Tmed1, Tmed10, Tmed7, Tmed9, Trappc12, Trip11, Vti1a, Wdr44, Yipf1, Yipf3, Ykt6, Zdhhc22, Zdhhc8, Zfpl1

Genes annotated directly: is active in, IBA | located in, ISO (12):
Wdr77, Ndfip2, Tpst1, Sec23ip, Ms4a4a, Tmem167, Cav2, Arhgap21, Clec16a, Golim4, Tbc1d5, Clcn5

Genes annotated directly: located in, ISS; IEA (7):
- Ap3b1 (adaptor-related protein complex 3, beta 1 subunit)
- Cby1 (chibby family member 1, beta catenin antagonist)
- Ganab (alpha glucosidase 2 alpha neutral subunit)
- Gkn1 (gastrokine 1)
- Ltap1 (lipid transport auxiliary protein 1)
- Tenm2 (teneurin transmembrane protein 2)
- Ubxn2b (UBX domain protein 2B)

Shown not to apply (5):
- Acsbg1 (acyl-CoA synthetase bubblegum family member 1): located in, IDA PMID:14516277
- Crhbp (corticotropin releasing hormone binding protein): located in, ISS
- Entpd5 (ectonucleoside triphosphate diphosphohydrolase 5): part of, IDA PMID:10369669
- Sgpp1 (sphingosine-1-phosphate phosphatase 1): located in, IDA PMID:12235122
- Trappc9 (trafficking protein particle complex 9)

GO term: Golgi apparatus
A membrane-bound cytoplasmic organelle of the endomembrane system that further processes the core oligosaccharides (e.g. N-glycans) added to proteins in the endoplasmic reticulum and packages them into membrane-bound vesicles. The Golgi apparatus operates at the intersection of the secretory, lysosomal, and endocytic pathways.
Identifier: GO:0005794
Synonyms: Golgi complex
Parent terms: is a intracellular membrane-bounded organelle; part of cytoplasm; part of endomembrane system
Child terms with annotated genes: Golgi membrane (615); GARP complex (5); Golgi lumen (30); cis-Golgi network (66); COG complex (10); COPI vesicle coat (12); clathrin coat of trans-Golgi network vesicle (17); Ric1-Rgp1 guanyl-nucleotide exchange factor complex (2); Golgi apparatus subcompartment (396); postsynaptic Golgi apparatus (11); TRAPPII protein complex (11); TRAPPIII protein complex (11)
